Organism: Sus scrofa
Source: Gene Ontology annotations
Aspect: biological process
Evidence codes: IBA biological aspect of ancestor; IEA electronic annotation

Genes annotated directly (1):
- ZC3HAV1 (zinc finger CCCH-type containing, antiviral 1): involved in, IBA; IEA

Genes annotated directly: involved in, IEA (8):
- CNOT1 (CCR4-NOT transcription complex subunit 1)
- METTL16 (methyltransferase 16, RNA N6-adenosine)
- PNPT1 (polyribonucleotide nucleotidyltransferase 1)
- RC3H1 (ring finger and CCCH-type domains 1)
- TTC5 (tetratricopeptide repeat domain 5)
- UPF1 (UPF1 RNA helicase and ATPase)
- ZFP36L1 (ZFP36 ring finger protein like 1)
- ZFP36L2 (ZFP36 ring finger protein like 2)

Further genes annotated to more specific terms (55):
- SAMD4B (sterile alpha motif domain containing 4B)
- HELZ (helicase with zinc finger)
- GTSF1 (gametocyte specific factor 1)
- EIF4ENIF1 (eukaryotic translation initiation factor 4E nuclear import factor 1)
- PAN2 (poly(A) specific ribonuclease subunit PAN2)
- CNOT9 (CCR4-NOT transcription complex subunit 9)
- PUM1 (pumilio RNA binding family member 1)
- CPEB3 (cytoplasmic polyadenylation element binding protein 3)
- NOCT (nocturnin)
- TARDBP (TAR DNA binding protein)
- TUT4 (terminal uridylyl transferase 4)
- QKI (QKI, KH domain containing RNA binding)
- TNRC6A (trinucleotide repeat containing adaptor 6A)
- NYNRIN (NYN domain and retroviral integrase containing)
- CNOT3 (CCR4-NOT transcription complex subunit 3)
- DCP1A (decapping mRNA 1A)
- DND1 (DND microRNA-mediated repression inhibitor 1)
- PAN3 (poly(A) specific ribonuclease subunit PAN3)
- FTO (FTO alpha-ketoglutarate dependent dioxygenase)
- FXR1 (FMR1 autosomal homolog 1)
- ZFP36 (ZFP36 ring finger protein)
- TNRC6C (trinucleotide repeat containing adaptor 6C)
- ZC3H12B (zinc finger CCCH-type containing 12B)
- RIDA (reactive intermediate imine deaminase A homolog)
- TUT1 (terminal uridylyl transferase 1, U6 snRNA-specific)
- CNOT6 (CCR4-NOT transcription complex subunit 6)
- ALKBH5 (alkB homolog 5, RNA demethylase)
- SPG11 (SPG11 vesicle trafficking associated, spatacsin)
- NANOS1 (nanos C2HC-type zinc finger 1)
- LSM1 (LSM1 homolog, mRNA degradation associated)
- DCP2 (decapping mRNA 2)
- ZC3H12D (zinc finger CCCH-type containing 12D)
- DIS3L2 (DIS3 like 3'-5' exoribonuclease 2)
- METTL14 (methyltransferase 14, N6-adenosine-methyltransferase non-catalytic subunit)
- KHNYN (KH and NYN domain containing)
- AGO2 (argonaute RISC catalytic component 2)
- NANOS2 (nanos C2HC-type zinc finger 2)
- PARN (poly(A)-specific ribonuclease)
- DCP1B (decapping mRNA 1B)
- PABPN1L (PABPN1 like, cytoplasmic)
- YTHDF2 (YTH N6-methyladenosine RNA binding protein F2)
- PATL1 (PAT1 homolog 1, processing body mRNA decay factor)
- YTHDF1 (YTH N6-methyladenosine RNA binding protein F1)
- TRIM71 (tripartite motif containing 71)
- TNRC6B (trinucleotide repeat containing adaptor 6B)
- YTHDF3 (YTH N6-methyladenosine RNA binding protein F3)
- PDE12 (phosphodiesterase 12)
- RC3H2 (ring finger and CCCH-type domains 2)
- ZC3H12C (zinc finger CCCH-type containing 12C)
- PIWIL1 (piwi like RNA-mediated gene silencing 1)
- KLHL17 (kelch like family member 17)
- PNLDC1 (PARN like ribonuclease domain containing exonuclease 1)
- DCPS (decapping enzyme, scavenger)
- GIGYF2 (GRB10 interacting GYF protein 2)
- PIWIL2 (piwi like RNA-mediated gene silencing 2)

GO term: positive regulation of mRNA catabolic process
Any process that increases the rate, frequency, or extent of a mRNA catabolic process, the chemical reactions and pathways resulting in the breakdown of RNA, ribonucleic acid, one of the two main type of nucleic acid, consisting of a long, unbranched macromolecule formed from ribonucleotides joined in 3',5'-phosphodiester linkage.
Identifier: GO:0061014
Parent terms: is a positive regulation of catabolic process; is a regulation of mRNA catabolic process; is a positive regulation of mRNA metabolic process
Regulates: positively regulates mRNA catabolic process
Child terms with annotated genes: positive regulation of nuclear-transcribed mRNA poly(A) tail shortening (6); mRNA destabilization (56); positive regulation of nuclear-transcribed mRNA catabolic process, deadenylation-dependent decay (8); negative regulation of 3'-UTR-mediated mRNA stabilization (2)
